# LINC01075

Organism: Homo sapiens
Source: Enrichr library lncHUB lncRNA Co-Expression
Set type: genes whose expression correlates most with the named gene across public RNA-seq samples
Resource: https://amp.pharm.mssm.edu/lnchub/

Genes (100):
- ACOD1 (aconitate decarboxylase 1)
- ACOT12 (acyl-CoA thioesterase 12)
- AICDA (activation induced cytidine deaminase)
- ANGPTL8 (angiopoietin like 8)
- APOA1 (apolipoprotein A1)
- APOC3 (apolipoprotein C3)
- APOL5 (apolipoprotein L5)
- ARRDC4 (arrestin domain containing 4)
- ASB18 (ankyrin repeat and SOCS box containing 18)
- ASL (argininosuccinate lyase)
- ASMT (acetylserotonin O-methyltransferase)
- BATF (basic leucine zipper ATF-like transcription factor)
- BCL2L10 (BCL2 like 10)
- BTD (biotinidase)
- C11orf91 (chromosome 11 open reading frame 91)
- CLECL1 (C-type lectin like 1)
- CST8 (cystatin 8)
- CYLC2 (cylicin 2)
- CYP3A7 (cytochrome P450 family 3 subfamily A member 7)
- CYSRT1 (cysteine rich tail 1)
- DAOA (D-amino acid oxidase activator)
- DEFB118 (defensin beta 118)
- DHRS4 (dehydrogenase/reductase 4)
- DHRS4L2 (dehydrogenase/reductase 4 like 2)
- F12 (coagulation factor XII)
- FAM221B (family with sequence similarity 221 member B)
- FAM25A (family with sequence similarity 25 member A)
- FAM25C (family with sequence similarity 25 member C)
- FAM25G (family with sequence similarity 25 member G)
- FAM9B (family with sequence similarity 9 member B)
- FCRLA (Fc receptor like A)
- FGF21 (fibroblast growth factor 21)
- FUOM (fucose mutarotase)
- GALK1 (galactokinase 1)
- GHRHR (growth hormone releasing hormone receptor)
- GOLGA6A (golgin A6 family member A)
- GOLGA6B (golgin A6 family member B)
- GOLGA6C (golgin A6 family member C)
- GOLGA6D (golgin A6 family member D)
- GOLGA8F (golgin A8 family member F)
- GPR150 (G protein-coupled receptor 150)
- GPR88 (G protein-coupled receptor 88)
- HAL (histidine ammonia-lyase)
- HSD17B13 (hydroxysteroid 17-beta dehydrogenase 13)
- HSD17B7 (hydroxysteroid 17-beta dehydrogenase 7)
- HSPB9 (heat shock protein family B (small) member 9)
- IGFBP1 (insulin like growth factor binding protein 1)
- INSIG1 (insulin induced gene 1)
- IRF4 (interferon regulatory factor 4)
- LEAP2 (liver enriched antimicrobial peptide 2)
- LRCOL1 (leucine rich colipase like 1)
- LSMEM2 (leucine rich single-pass membrane protein 2)
- MAMDC4 (MAM domain containing 4)
- MED18 (mediator complex subunit 18)
- MIP (major intrinsic protein of lens fiber)
- MOGAT3 (monoacylglycerol O-acyltransferase 3)
- MRPL52 (mitochondrial ribosomal protein L52)
- MT2A (metallothionein 2A)
- NFILZ (NFIL3 like basic leucine zipper)
- NIBAN3 (niban apoptosis regulator 3)
- NR1I3 (nuclear receptor subfamily 1 group I member 3)
- OR2B3 (olfactory receptor family 2 subfamily B member 3)
- OR4K2 (olfactory receptor family 4 subfamily K member 2)
- OR5B17 (olfactory receptor family 5 subfamily B member 17)
- OR5W2 (olfactory receptor family 5 subfamily W member 2)
- OR9Q1 (olfactory receptor family 9 subfamily Q member 1)
- PPP4R3C (protein phosphatase 4 regulatory subunit 3C)
- PRAMEF4 (PRAME family member 4)
- PRAMEF5 (PRAME family member 5)
- PRAMEF6 (PRAME family member 6)
- PRAMEF9 (PRAME family member 9)
- PROC (protein C, inactivator of coagulation factors Va and VIIIa)
- PROP1 (PROP paired-like homeobox 1)
- PTTG2 (pituitary tumor-transforming 2)
- RRP8 (ribosomal RNA processing 8)
- SCGB2A1 (secretoglobin family 2A member 1)
- SDS (serine dehydratase)
- SEC14L3 (SEC14 like lipid binding 3)
- SLC19A4P (solute carrier family 19 member 4, pseudogene)
- SLC25A47 (solute carrier family 25 member 47)
- SLC35G3 (solute carrier family 35 member G3)
- SLC35G4 (solute carrier family 35 member G4)
- SLC35G5 (solute carrier family 35 member G5)
- SLC66A2 (solute carrier family 66 member 2)
- SLURP1 (secreted LY6/PLAUR domain containing 1)
- SPACA1 (sperm acrosome associated 1)
- SPATA46 (spermatogenesis associated 46)
- SPRR3 (small proline rich protein 3)
- TAAR5 (trace amine associated receptor 5)
- TAT (tyrosine aminotransferase)
- TEX54 (testis expressed 54)
- TIMM8A (translocase of inner mitochondrial membrane 8A)
- TIMM9 (translocase of inner mitochondrial membrane 9)
- TKFC (triokinase and FMN cyclase)
- TMEM225 (transmembrane protein 225)
- TMEM82 (transmembrane protein 82)
- TNFRSF13B (TNF receptor superfamily member 13B)
- TOMM20L (translocase of outer mitochondrial membrane 20 like)
- ZCCHC9 (zinc finger CCHC-type containing 9)
- ZGPAT (zinc finger CCCH-type and G-patch domain containing)
